Gene set: discrete
Species: Homo sapiens
Database: Harmonizome dataset Phosphosite Textmining Biological Term Annotations
Set type: biological term
Association: protein-biological term associations by occurrence of biological term in abstracts of publications describing phosphosite on protein
Measurement: association by text-mining

Genes (70):
INSR LCK BCL2L11 SLC9A5 ATM BCAR1 FOXO1 LRRK2 MLKL NFKBIA MYC STX1B PDE4A MAPK14 MAPK3 E2F1 TP53 H1-2 TACC3 STX1A PDGFRB NBN FANCD2 NPAT NEDD9
CDKN1B H3C1 DAPK3 LMNA FANCG H2AX CREM DSPP KCND2 MAPK1 MAP3K14 MCL1 EP300 LIPE WWTR1 RIPK3 OPRM1 GPR15 SYN2 JUN PTPN7 WASF2 BRCA1 EPOR YAP1
RPTOR H1-5 RPS6KB1 SYN1 AKT1 SYN3 RAP1B MTOR UIMC1 PKLR KCNQ3 CTNNB1 MYO5A BCL2 AQP2 MAP2 BUB1B SPHK1 IGFBP1 CDH5
